# nuclear RNA-directed RNA polymerase complex

Organism: Schizosaccharomyces pombe
Source: Gene Ontology annotations
Aspect: cellular component
Evidence codes: IBA biological aspect of ancestor; IDA direct assay

A complex required for RNAi mediated heterochromatin assembly. In S. pombe this contains RNA-directed RNA polymerase, a putative helicase and a protein containing a pap25 associated domain.

Genes annotated directly (3):
- cid12 (poly(A) polymerase Cid12): part of, IDA PMID:15607976
- rdp1 (RNA-directed RNA polymerase (RDRC) Rdp1): part of, IDA PMID:15607976; IBA
- hrr1 (helicase Hrr1): part of, IDA PMID:15607976; IBA

Identifier: GO:0031380
Synonyms: RDRC
Parent terms: is a RNA-directed RNA polymerase complex; is a nuclear protein-containing complex
